Organism: Homo sapiens
Source: DisGeNET, all sources
Class: Disease or Syndrome

Score 0.3 or more (15):
RPL5 GATA1 RPL15 RPL18 RPL26 RPL27 RPS10 RPS15A RPS24 RPS27 RPS28 RPS29 RPL35 ADA2 TSR2

Score 0.1 to 0.3 (1):
DIPK1A

Disease: Aase Smith syndrome 2
UMLS: C2931850
